manganese ion transmembrane transport
Bos taurus, Gene Ontology annotations

A process in which a manganese ion is transported from one side of a membrane to the other by means of some agent such as a transporter or pore.

Identifier: GO:0071421
Synonyms: manganese ion membrane transport; transmembrane manganese transport
Parent terms: is a manganese ion transport; is a monoatomic cation transmembrane transport
Child terms with annotated genes: manganese ion export across plasma membrane (1); mitochondrial manganese ion transmembrane transport (1)
Aspect: biological process
Evidence codes: IBA biological aspect of ancestor; IEA electronic annotation; ISS sequence or structural similarity

Genes annotated directly (2):
- SLC39A14 (solute carrier family 39 member 14): involved in, ISS
- TMEM165 (transmembrane protein 165): involved in, IBA

Genes annotated directly: involved in, IEA (6):
- SLC11A2 (solute carrier family 11 member 2)
- SLC11A1 (solute carrier family 11 member 1)
- SLC39A8 (solute carrier family 39 member 8)
- TRPM2 (transient receptor potential cation channel subfamily M member 2)
- ATP2C1 (ATPase secretory pathway Ca2+ transporting 1)
- LOC112441543 (natural resistance-associated macrophage protein 2-like)

Further genes annotated to more specific terms (1):
SLC30A10
